Set: Incisional hernia
Species: Homo sapiens
Database: Enrichr library PheWeb 2019
Set type: genes mapped to variants associated with a trait
Resource: http://pheweb.sph.umich.edu/

Genes (22):
- AEBP2 (AE binding protein 2)
- BCL10 (BCL10 immune signaling adaptor)
- CCDC86 (coiled-coil domain containing 86)
- CYBA (cytochrome b-245 alpha chain)
- DDAH1 (dimethylarginine dimethylaminohydrolase 1)
- EPB41L3 (erythrocyte membrane protein band 4.1 like 3)
- EYA2 (EYA transcriptional coactivator and phosphatase 2)
- HDAC9 (histone deacetylase 9)
- HRH1 (histamine receptor H1)
- IDE (insulin degrading enzyme)
- ITPR1 (inositol 1,4,5-trisphosphate receptor type 1)
- LINGO2 (leucine rich repeat and Ig domain containing 2)
- LRMDA (leucine rich melanocyte differentiation associated)
- MVD (mevalonate diphosphate decarboxylase)
- OSBPL3 (oxysterol binding protein like 3)
- PADI3 (peptidyl arginine deiminase 3)
- PADI4 (peptidyl arginine deiminase 4)
- PDE3A (phosphodiesterase 3A)
- PLGLB2 (plasminogen like B2)
- POLR1A (RNA polymerase I subunit A)
- REEP1 (receptor accessory protein 1)
- SLC5A4 (solute carrier family 5 member 4)
